Organism: Homo sapiens
Source: Enrichr library DisGeNET
Set type: genes associated with a disease
Resource: https://www.disgenet.org

Genes (116):
- ABCC11 (ATP binding cassette subfamily C member 11)
- ABCC8 (ATP binding cassette subfamily C member 8)
- ABL1 (ABL proto-oncogene 1, non-receptor tyrosine kinase)
- AQP1 (aquaporin 1 (Colton blood group))
- ARHGEF7 (Rho guanine nucleotide exchange factor 7)
- ASCC1 (activating signal cointegrator 1 complex subunit 1)
- ATF5 (activating transcription factor 5)
- ATM (ATM serine/threonine kinase)
- ATR (ATR checkpoint kinase)
- BAX (BCL2 associated X, apoptosis regulator)
- BCL11B (BCL11 transcription factor B)
- BCL2 (BCL2 apoptosis regulator)
- BCL2L11 (BCL2 like 11)
- BCL3 (BCL3 transcription coactivator)
- BCL6 (BCL6 transcription repressor)
- BCOR (BCL6 corepressor)
- BECN1 (beclin 1)
- BMF (Bcl2 modifying factor)
- BMI1 (BMI1 proto-oncogene, polycomb ring finger)
- BRD2 (bromodomain containing 2)
- CASP3 (caspase 3)
- CCL19 (C-C motif chemokine ligand 19)
- CCND1 (cyclin D1)
- CCND2 (cyclin D2)
- CD19 (CD19 molecule)
- CD247 (CD247 molecule)
- CD37 (CD37 molecule)
- CD40 (CD40 molecule)
- CD5 (CD5 molecule)
- CD6 (CD6 molecule)
- CD9 (CD9 molecule)
- CDC37 (cell division cycle 37, HSP90 cochaperone)
- CDKN1A (cyclin dependent kinase inhibitor 1A)
- COG1 (component of oligomeric golgi complex 1)
- CRLF2 (cytokine receptor like factor 2)
- CSF3 (colony stimulating factor 3)
- CXCL13 (C-X-C motif chemokine ligand 13)
- CXCL8 (C-X-C motif chemokine ligand 8)
- DDIT3 (DNA damage inducible transcript 3)
- DLL1 (delta like canonical Notch ligand 1)
- DLX3 (distal-less homeobox 3)
- DUSP5 (dual specificity phosphatase 5)
- DUSP5P1 (dual specificity phosphatase 5 pseudogene 1)
- GDE1 (glycerophosphodiester phosphodiesterase 1)
- HLA-DOA (major histocompatibility complex, class II, DO alpha)
- HLA-DOB (major histocompatibility complex, class II, DO beta)
- IGH (immunoglobulin heavy locus)
- IGK (immunoglobulin kappa locus)
- IL2RG (interleukin 2 receptor subunit gamma)
- IL6 (interleukin 6)
- IQGAP1 (IQ motif containing GTPase activating protein 1)
- IRF4 (interferon regulatory factor 4)
- ITGAX (integrin subunit alpha X)
- JAK2 (Janus kinase 2)
- KLRC4-KLRK1 (KLRC4-KLRK1 readthrough)
- KLRK1 (killer cell lectin like receptor K1)
- KRT20 (keratin 20)
- LAMA4 (laminin subunit alpha 4)
- LBX1 (ladybird homeobox 1)
- LMO1 (LIM domain only 1)
- LONP1 (lon peptidase 1, mitochondrial)
- MAGEA1 (MAGE family member A1)
- MAGED4 (MAGE family member D4)
- MAGED4B (MAGE family member D4B)
- MAP3K11 (mitogen-activated protein kinase kinase kinase 11)
- MCL1 (MCL1 apoptosis regulator, BCL2 family member)
- MEIS1 (Meis homeobox 1)
- MIR142 (microRNA 142)
- MIR196B (microRNA 196b)
- MIR21 (microRNA 21)
- MME (membrane metalloendopeptidase)
- MRC1 (mannose receptor C-type 1)
- MS4A1 (membrane spanning 4-domains A1)
- MTTP (microsomal triglyceride transfer protein)
- MYC (MYC proto-oncogene, bHLH transcription factor)
- NFKB1 (nuclear factor kappa B subunit 1)
- NR0B2 (nuclear receptor subfamily 0 group B member 2)
- NR4A1 (nuclear receptor subfamily 4 group A member 1)
- NR4A3 (nuclear receptor subfamily 4 group A member 3)
- NTS (neurotensin)
- NUP98 (nucleoporin 98 and 96 precursor)
- PAX5 (paired box 5)
- PIK3CA (phosphatidylinositol-4,5-bisphosphate 3-kinase catalytic subunit alpha)
- PIK3CB (phosphatidylinositol-4,5-bisphosphate 3-kinase catalytic subunit beta)
- PIK3CD (phosphatidylinositol-4,5-bisphosphate 3-kinase catalytic subunit delta)
- PIK3CG (phosphatidylinositol-4,5-bisphosphate 3-kinase catalytic subunit gamma)
- PIM1 (Pim-1 proto-oncogene, serine/threonine kinase)
- PLAAT4 (phospholipase A and acyltransferase 4)
- POU2AF1 (POU class 2 homeobox associating factor 1)
- PSMB6 (proteasome 20S subunit beta 6)
- PTEN (phosphatase and tensin homolog)
- PTK2 (protein tyrosine kinase 2)
- PTPN6 (protein tyrosine phosphatase non-receptor type 6)
- RNA28SN5 (RNA, 28S ribosomal N5)
- RNF217 (ring finger protein 217)
- S100A8 (S100 calcium binding protein A8)
- SEMA4D (semaphorin 4D)
- SEMA6A (semaphorin 6A)
- SLC12A9 (solute carrier family 12 member 9)
- SLC3A2 (solute carrier family 3 member 2)
- TARP (TCR gamma alternate reading frame protein)
- TMSB4X (thymosin beta 4 X-linked)
- TNF (tumor necrosis factor)
- TNFSF13 (TNF superfamily member 13)
- TNFSF13B (TNF superfamily member 13b)
- TP53 (tumor protein p53)
- TRBV20OR9-2 (T cell receptor beta variable 20/OR9-2 (non-functional))
- TRG (T cell receptor gamma locus)
- TRGC1 (T cell receptor gamma constant 1)
- TRIM33 (tripartite motif containing 33)
- TSLP (thymic stromal lymphopoietin)
- USF1 (upstream transcription factor 1)
- WDTC1 (WD and tetratricopeptide repeats 1)
- XIAP (X-linked inhibitor of apoptosis)
- YY1 (YY1 transcription factor)
- ZAP70 (zeta chain of T cell receptor associated protein kinase 70)

Gene set: Leukemia, B-Cell
